GO term: CAAX-box protein maturation
Species: Schizosaccharomyces pombe
Database: Gene Ontology annotations
Description: A series of specific posttranslational modifications to the CAAX box region of CAAX box proteins. CAAX box proteins are eukaryotic proteins that contain a CAAX motif where the C is a cysteine, the two A residues are aliphatic amino acids and the X can be one of several amino acids. The CAAX-box proteins undergo three sequential, enzymatic, post-translational modifications essential to their targeting: First, the proteins are prenylated by one of two prenyltransferases called farnesyltransferase and geranylgeranyltransferase-I. Prenylation results in the covalent attachment of either farnesyl or geranylgeranyl isoprenoid groups to the cysteine in the CAAX box motif. Prenylation is followed by proteolytic removal of the last three amino acids of the protein (AAX). Finally, the newly exposed carboxylate group of the isoprenylcysteine is methylated by an ER-associated prenyl-dependent carboxylmethyltransferase.
Identifier: GO:0080120
Parent terms: is a protein maturation
Child terms with annotated genes: CAAX-box protein processing (2)
Aspect: biological process
Evidence codes: IEA electronic annotation

Genes annotated directly (1):
- rce1 (CAAX prenyl protease): involved in, IEA

Further genes annotated to more specific terms (1):
ste24
